Organism: Sus scrofa
Source: Gene Ontology annotations
Aspect: molecular function
Evidence codes: IBA biological aspect of ancestor; IEA electronic annotation

Genes annotated directly (3):
- TNNT1: enables, IBA
- TNNC1: enables, IEA
- TNNI3: enables, IEA

GO term: troponin T binding
Binding to troponin T, the tropomyosin-binding subunit of the troponin complex.
Identifier: GO:0031014
Parent terms: is a cytoskeletal protein binding
